Gene group: Carcinoembryonic antigen family
Species: Homo sapiens
Database: HGNC gene groups
Description: References: PMID:24858421.
Identifier: HGNC group 1317
Child terms with annotated genes: CEA cell adhesion molecule family (CEACAM) (24); Pregnancy specific glycoproteins (PSG) (11)

CEA cell adhesion molecule family (CEACAM) (24):
CEACAM1, CEACAM16, CEACAM18, CEACAM19, CEACAM20, CEACAM21, CEACAM22P, CEACAM3, CEACAM4, CEACAM5, CEACAM6, CEACAM7, CEACAM8, CEACAMP1, CEACAMP10, CEACAMP11, CEACAMP2, CEACAMP3, CEACAMP4, CEACAMP5, CEACAMP6, CEACAMP7, CEACAMP8, CEACAMP9

Pregnancy specific glycoproteins (PSG) (11):
PSG1, PSG10P, PSG11, PSG2, PSG3, PSG4, PSG5, PSG6, PSG7, PSG8, PSG9
